Cell type: Tissue resident cell, Liver
Species: Homo sapiens
Database: CellMarker 2.0
Papers: Single-cell RNA sequencing reveals intrahepatic and peripheral immune characteristics related to disease phases in HBV-infected patients. Gut 2022 (PMID 35361683)
Tissue: Liver
Condition: normal

Marker genes (4):
- CXCR6 (C-X-C motif chemokine receptor 6): experiment (PMID 35361683)
- ITGAE (integrin subunit alpha E): reported as CD103; experiment (PMID 35361683)
- CXCR3 (C-X-C motif chemokine receptor 3): experiment (PMID 35361683)
- CD69 (CD69 molecule): experiment (PMID 35361683)
